Phenotype: Skin dimple over apex of long bone angulation
Species: Homo sapiens
Database: Human Phenotype Ontology gene annotations
Identifier: HP:0001024
Parent terms: is a Skin dimple

Genes with this phenotype in their diseases (1):
- ALPL (alkaline phosphatase, biomineralization associated): infantile hypophosphatasia (OMIM:241500); childhood hypophosphatasia (OMIM:241510)
